Organism: Homo sapiens
Source: miEAA, GO Annotations indirect mature

microRNAs (141):
- hsa-let-7a-5p
- hsa-let-7b-5p
- hsa-miR-106a-5p
- hsa-miR-106b-5p
- hsa-miR-1178-3p
- hsa-miR-1207-5p
- hsa-miR-124-3p
- hsa-miR-1249-3p
- hsa-miR-128-3p
- hsa-miR-130a-3p
- hsa-miR-130b-3p
- hsa-miR-1343-3p
- hsa-miR-138-5p
- hsa-miR-139-5p
- hsa-miR-141-3p
- hsa-miR-146a-5p
- hsa-miR-146b-5p
- hsa-miR-148b-3p
- hsa-miR-152-3p
- hsa-miR-155-5p
- hsa-miR-15a-5p
- hsa-miR-16-5p
- hsa-miR-17-5p
- hsa-miR-184
- hsa-miR-185-5p
- hsa-miR-1911-5p
- hsa-miR-192-3p
- hsa-miR-192-5p
- hsa-miR-197-3p
- hsa-miR-199a-3p
- hsa-miR-199a-5p
- hsa-miR-203a-3p
- hsa-miR-20a-5p
- hsa-miR-20b-5p
- hsa-miR-21-5p
- hsa-miR-215-5p
- hsa-miR-216b-5p
- hsa-miR-24-3p
- hsa-miR-2467-3p
- hsa-miR-26a-1-3p
- hsa-miR-26a-2-3p
- hsa-miR-26b-5p
- hsa-miR-27b-3p
- hsa-miR-29a-3p
- hsa-miR-30b-5p
- hsa-miR-30c-5p
- hsa-miR-3116
- hsa-miR-3125
- hsa-miR-3130-3p
- hsa-miR-3135b
- hsa-miR-3187-3p
- hsa-miR-3190-5p
- hsa-miR-323b-5p
- hsa-miR-325
- hsa-miR-335-5p
- hsa-miR-339-3p
- hsa-miR-346
- hsa-miR-34a-5p
- hsa-miR-3622a-3p
- hsa-miR-3622b-3p
- hsa-miR-3675-3p
- hsa-miR-3690
- hsa-miR-376a-3p
- hsa-miR-376c-3p
- hsa-miR-3916
- hsa-miR-3938
- hsa-miR-410-3p
- hsa-miR-410-5p
- hsa-miR-4254
- hsa-miR-4306
- hsa-miR-432-5p
- hsa-miR-4434
- hsa-miR-4438
- hsa-miR-448
- hsa-miR-4495
- hsa-miR-4516
- hsa-miR-4529-5p
- hsa-miR-4531
- hsa-miR-455-5p
- hsa-miR-4635
- hsa-miR-4644
- hsa-miR-4693-3p
- hsa-miR-4793-3p
- hsa-miR-493-3p
- hsa-miR-494-5p
- hsa-miR-499b-5p
- hsa-miR-500b-3p
- hsa-miR-502-5p
- hsa-miR-505-3p
- hsa-miR-508-3p
- hsa-miR-5192
- hsa-miR-544a
- hsa-miR-548ac
- hsa-miR-548ae-3p
- hsa-miR-548ah-3p
- hsa-miR-548aj-3p
- hsa-miR-548am-3p
- hsa-miR-548aq-3p
- hsa-miR-548bb-3p
- hsa-miR-548d-3p
- hsa-miR-548h-3p
- hsa-miR-548j-3p
- hsa-miR-548p
- hsa-miR-548x-3p
- hsa-miR-548z
- hsa-miR-5580-5p
- hsa-miR-5703
- hsa-miR-624-5p
- hsa-miR-628-3p
- hsa-miR-6516-3p
- hsa-miR-659-3p
- hsa-miR-661
- hsa-miR-6731-3p
- hsa-miR-6738-3p
- hsa-miR-6765-3p
- hsa-miR-6783-3p
- hsa-miR-6784-3p
- hsa-miR-6807-5p
- hsa-miR-6847-5p
- hsa-miR-6859-5p
- hsa-miR-6862-3p
- hsa-miR-6869-5p
- hsa-miR-6872-3p
- hsa-miR-6894-5p
- hsa-miR-7-5p
- hsa-miR-7108-3p
- hsa-miR-7151-3p
- hsa-miR-7151-5p
- hsa-miR-7154-3p
- hsa-miR-765
- hsa-miR-766-5p
- hsa-miR-767-5p
- hsa-miR-7847-3p
- hsa-miR-8064
- hsa-miR-8485
- hsa-miR-885-5p
- hsa-miR-9-3p
- hsa-miR-9-5p
- hsa-miR-922
- hsa-miR-92a-3p
- hsa-miR-93-5p

microRNA set: positive regulation of macrophage derived foam cell differentiation (GO:0010744)
